Kit signaling pathway
Danio rerio, Gene Ontology annotations

The series of molecular signals initiated by the binding of stem cell factor to the tyrosine kinase receptor KIT on the surface of a target cell, and ending with regulation of a downstream cellular process, e.g. transcription. Stem cell factor (KIT ligand) binding to the receptor Kit mediates receptor dimerization, activation of its intrinsic tyrosine kinase activity and autophosphorylation. The activated receptor then phosphorylates various substrates, thereby activating distinct signaling cascades within the cell that trigger a change in state or activity of the cell.

Identifier: GO:0038109
Synonyms: Kit signalling pathway; SCF signaling pathway; stem cell factor receptor signaling pathway; stem cell factor signaling pathway
Parent terms: is a cell surface receptor protein tyrosine kinase signaling pathway; is a cytokine-mediated signaling pathway; part of cellular response to stem cell factor stimulus
Aspect: biological process
Evidence codes: IBA biological aspect of ancestor; IEA electronic annotation

Genes annotated directly (2):
- kitb (KIT proto-oncogene, receptor tyrosine kinase b): involved in, IEA; IBA
- kita (KIT proto-oncogene, receptor tyrosine kinase a): involved in, IEA; IBA
